# protein-glycine ligase activity, initiating

Organism: Macaca mulatta
Source: Gene Ontology annotations
Aspect: molecular function
Evidence codes: IBA biological aspect of ancestor; IEA electronic annotation

Catalysis of the posttranslational transfer of a glycine residue to the gamma-carboxyl group(s) of one or more specific glutamate residues on a target protein.

Genes annotated directly (2):
- TTLL3 (tubulin tyrosine ligase like 3): enables, IBA; IEA
- TTLL8 (tubulin tyrosine ligase like 8): enables, IBA; IEA

Identifier: GO:0070736
Synonyms: protein glycylase activity, initiating
Parent terms: is a protein-glycine ligase activity
